# component 13 iModulon

Organism: Staphylococcus aureus USA300
Source: iModulonDB, dataset staph_precise
Method: independent component analysis of an RNA expression compendium

Member genes:
- ribH (USA300HOU_RS09385): 6,7-dimethyl-8-ribityllumazine synthase [Coenzyme transport and metabolism]
- ribbA (USA300HOU_RS09390): riboflavin biosynthesis protein RibBA [Coenzyme transport and metabolism]
- ribE (USA300HOU_RS09395): riboflavin synthase [Coenzyme transport and metabolism]
- ribD (USA300HOU_RS09400): riboflavin biosynthesis protein RibD [Coenzyme transport and metabolism]

Function: Riboflaving Biosynthesis
Category: Miscellaneous Metabolism
Overlap with the known regulon: precision 100%, recall 80%
